Organism: Mus musculus (genes given as human orthologs)
Source: Harmonizome dataset MPO Gene-Phenotype Associations
Set type: phenotype
Association: gene-phenotype associations from phenotyping studies of knockout mice
Measurement: association by various assays depending on phenotype

Genes (23):
NKX6-1, SHH, ISL1, VSX2, PAX6, ASCL1, HHAT, OLIG2, GLI2, FUZ, INTU, PAK4, TLX3, IFT122, NEUROG2, GDF7, EVX1, DBX1, TK2, MBD4, CUX2, DRAXIN, CHN1

Gene set: abnormal spinal cord interneuron morphology
any structural anomaly of neurons that exclusively interact with other neurons in the spinal cord (Mammalian Phenotype Ontology, MP_0004100)
Link: http://www.informatics.jax.org/searches/Phat.cgi?id=MP:0004100
